positive regulation of cytoskeleton organization
Xenopus tropicalis, Gene Ontology annotations

Any process that activates or increases the frequency, rate or extent of the formation, arrangement of constituent parts, or disassembly of cytoskeletal structures.

Identifier: GO:0051495
Synonyms: positive regulation of cytoskeleton organisation; up regulation of cytoskeleton organization; up-regulation of cytoskeleton organization; upregulation of cytoskeleton organization
Parent terms: is a positive regulation of organelle organization; is a regulation of cytoskeleton organization
Regulates: positively regulates cytoskeleton organization
Child terms with annotated genes: positive regulation of actin filament depolymerization (1); positive regulation of actin filament polymerization (16); positive regulation of intermediate filament depolymerization (1); positive regulation of microtubule polymerization or depolymerization (6); positive regulation of actin filament bundle assembly (15); positive regulation of centriole replication (3); positive regulation of actin nucleation (3); positive regulation of sarcomere organization (2)
Aspect: biological process
Evidence codes: IEA electronic annotation

Genes annotated directly (3):
- evl (Enah/Vasp-like): acts upstream of or within, IEA
- fchsd1 (FCH and double SH3 domains 1): acts upstream of or within, IEA
- fchsd2 (FCH and double SH3 domains 2): acts upstream of or within, IEA

Further genes annotated to more specific terms (45):
- ankrd53 (ankyrin repeat domain 53)
- arhgef10 (Rho guanine nucleotide exchange factor 10)
- arhgef10l (Rho guanine nucleotide exchange factor 10 like)
- baiap2 (BAI1-associated protein 2)
- baiap2l1 (BAI1 associated protein 2 like 1)
- baiap2l2 (BAI1 associated protein 2 like 2)
- cdc42ep1 (CDC42 effector protein 1)
- cdc42ep2 (CDC42 effector protein 2)
- cdc42ep3 (CDC42 effector protein 3)
- cdc42ep4 (CDC42 effector protein 4)
- cdc42ep5 (CDC42 effector protein 5)
- cep120 (centrosomal protein 120kDa)
- clip1 (CAP-Gly domain containing linker protein 1)
- cracd (capping protein inhibiting regulator of actin dynamics)
- drg1 (developmentally regulated GTP binding protein 1)
- fhod1 (formin homology 2 domain containing 1)
- fhod3 (formin-like 3)
- limch1 (LIM and calponin homology domains 1)
- limk1 (LIM domain kinase 1)
- LOC100485322 (brain-specific angiogenesis inhibitor 1-associated protein 2)
- LOC101730247 (dual specificity testis-specific protein kinase 1)
- LOC733735
- mtss1 (metastasis suppressor 1, gene 1)
- nck1 (NCK adaptor protein 1)
- nck2 (NCK adaptor protein 2)
- nes (nestin)
- obscn (obscurin, cytoskeletal calmodulin and titin-interacting RhoGEF)
- pfn1 (profilin 1)
- pfn2 (profilin 2)
- plk4 (polo like kinase 4)
- ppm1e (protein phosphatase, Mg2+/Mn2+ dependent 1E)
- ppm1f (protein phosphatase, Mg2+/Mn2+ dependent 1F)
- ppp1r35 (protein phosphatase 1 regulatory subunit 35)
- slain1 (SLAIN motif family member 1)
- slain2 (SLAIN motif family member 2)
- spast (spastin)
- synpo (synaptopodin)
- synpo2 (synaptopodin 2)
- synpo2l (synaptopodin 2-like)
- ttn (titin)
- vasp (vasodilator stimulated phosphoprotein)
- wasf1 (WASP family member 1)
- wasf2 (WAS protein family member 2)
- wasf3 (WAS protein family member 3)
- XB5822256 (provisional ortholog of CDC42 effector protein 2)
